Organism: Homo sapiens
Source: DIANA-TarBase v9

Targets supported by qCLASH (1):
- PCNX3 (pecanex 3)

microRNA: hsa-miR-4690-5p
